LINC02408
Homo sapiens, Enrichr library lncHUB lncRNA Co-Expression

Set type: genes whose expression correlates most with the named gene across public RNA-seq samples
Resource: https://amp.pharm.mssm.edu/lnchub/

Genes (100):
ACVR1 AFAP1L2 APLP2 ARL13B ARMCX3 ASAP2 ATP13A4 ATP8A1 BHLHE41 BMAL1 CAV2 CD55 CLDN16 CLIP4 COL8A1 COL8A2 CPAMD8 CRYGN CST6 CTNNAL1 CTSB DAPK2 DCSTAMP DHRS3 DOCK3
DOCK9 DRC11 DTX4 DUSP5 DUSP6 ECE1 ECRG4 ENTPD1 EPHA4 FN1 FOXE1 FSCN2 GABRB2 GRAMD2B HEG1 IGSF1 IL33R INHBB ITGA9 ITGB3 KIAA1217 LCA5 LCN12 LMO3 LONRF2
LPAR5 LTBP3 MAP3K5 MAPKAPK3 MEGF9 MGAT4C MUC15 NAB2 NOD1 NPC2 PDE1A PDE5A PDLIM1 PDLIM4 PLPP3 PPP1R14C PRICKLE1 PRMT8 PROS1 PTCHD4 RAB27A RAPGEF3 RASA1 S100A5 SDC4
SGMS2 SH3BGRL2 SHE SHROOM4 SLC17A5 SLC27A6 SLC30A2 SLC34A2 SLC39A10 SNX1 SPRING1 SYT14 TANC1 TCERG1L TG TMCC3 TRAK2 TSHR WDR86 ZBED2 ZFP36L1 ZNF319 ZNF430 ZNF431 ZNF486
